# synaptic transmission, dopaminergic

Organism: Sus scrofa
Source: Gene Ontology annotations
Aspect: biological process
Evidence codes: IBA biological aspect of ancestor; IEA electronic annotation

The vesicular release of dopamine. from a presynapse, across a chemical synapse, the subsequent activation of dopamine receptors at the postsynapse of a target cell (neuron, muscle, or secretory cell) and the effects of this activation on the postsynaptic membrane potential and ionic composition of the postsynaptic cytosol. This process encompasses both spontaneous and evoked release of neurotransmitter and all parts of synaptic vesicle exocytosis. Evoked transmission starts with the arrival of an action potential at the presynapse.

Genes annotated directly (3):
- ADORA2A (adenosine A2a receptor): involved in, IBA
- SNCA (synuclein alpha): involved in, IBA
- TH (tyrosine hydroxylase): involved in, IBA

Genes annotated directly: involved in, IEA (7):
- CRH (corticotropin releasing hormone)
- CRHBP (corticotropin releasing hormone binding protein)
- DRD1 (dopamine receptor D1)
- DRD2 (dopamine receptor D2)
- DRD3 (dopamine receptor D3)
- DRD4 (dopamine receptor D4)
- DRD5 (dopamine receptor D5)

Further genes annotated to more specific terms (1):
SLC6A2

Identifier: GO:0001963
Synonyms: dopaminergic synaptic transmission
Parent terms: is a chemical synaptic transmission
Child terms with annotated genes: dopamine uptake involved in synaptic transmission (1)
